rostral ventrolateral reticular area
Mus musculus (genes given as human orthologs), Harmonizome dataset Allen Brain Atlas Adult Mouse Brain Tissue Gene Expression Profiles

Set type: tissue
Association: gene-tissue associations by differential expression of gene across tissues
Measurement: gene expression by in situ hybridization

High expression (1643):
PRMT2IP, WDR76, OR13G1, ZSCAN29, SPTY2D1, ACTG2, RNF223, MALL, CMC2, SUCLG1, DPP6, MPDU1, EIF4B, SMPX, SPRTN, ZMPSTE24, ASPHD2, GRINA, VWA2, CALCR, MFAP1, SEH1L, PEX6, SART3, SRMS,
RGL2, CUEDC2, HAL, AVPI1, TMEM37, NXPH1, CCDC77, ACR, TSACC, MRPS21, PCM1, NELFE, TMA16, ASIC5, GIT1, CALML5, CD300LF, ZFAND2A, FAM149B1, BRD8, CYP2U1, MAPT, SNIP1, COL14A1, PAK2,
DNTTIP1, GPHA2, CCR6, KBTBD11, PIGA, ZNF559-ZNF177, NOM1, KRT13, STOML2, HMOX2, PIP4P2, SIAH3, TAS1R3, WDR5B, CMAS, LPIN3, TFE3, MORN5, CTCF, EHMT2, MARF1, TRAF1, GBGT1, VILL, STMN4,
CCT4, GRAP2, MAPRE3, NOL3, PRKAB1, PRRG1, MRPS15, LCOR, SYT13, TMEM184B, ZNF2, CD79A, TARDBP, NAALADL1, FCGBP, MAP7, ZNF329, SBNO2, RSAD1, BORCS8, SLC20A1, TRDN, GPR183, SMURF1, BIK,
PPARGC1B, TRIM35, RPL35A, MAPRE1, LSM3, VTA1, GPN2, CD248, PI4KA, ARL5A, TATDN1, ENKD1, MRPS24, RPL5, DNAJB8, AKR1C3, LOC100505478, DNAJC21, LUC7L, SIRT2, STAP1, USP15, CDX2, TKFC, RAB22A,
WDR1, CCS, FASN, FAF2, GSTM4, CPNE1, THOP1, SYCN, ZNF618, ATP5PO, RALBP1, FN3K, SOWAHD, KRT28, BEND5, FTO, RPRD2, METTL6, SMCO1, ORC2, SNX20, SPRYD3, GTF3C5, CYP51A1, OLA1,
NDUFV3, UBQLN1, RFK, HDAC11, ASPNAT, HNRNPR, GOLT1B, HOXC11, MOSPD1, ARHGEF1, MS4A6A, SLC25A12, CDCP2, RABEPK, IKBKB, RNF181, BICDL1, EXOSC2, OR4C3, MYBL2, DDIT4, CDK4, FPGS, LIMK2, IRAK4,
PHF7, DNAJB14, MT-ND3, WDR72, DOCK8, GUSB, TBC1D21, MRPS2, S100A14, EDARADD, SUMO1, LRIF1, UTP6, IRGM, CIAO2A, ZNRF4, MDFI, RPS19BP1, ZNF358, RBCK1, NDRG4, CHRNA7, VCPKMT, TAS2R1, CCDC22,
LRPPRC, FABP5, PRELID3B, CYP1B1, CCDC159, CORO1C, NYAP1, NCOA7, PPHLN1, SLC60A2, MNS1, COQ10B, TSGA10, WDFY4, GABARAP, MMP3, RNF157, TAPT1, FAM90A1, BIRC3, WSCD1, ROCK1, IQCB1, AANAT, CADPS,
BCS1L, BAMBI, EIF3B, ACBD3, IRAK3, HSPA14, KRT25, NOD1, PRUNE2, KNOP1, TIGD4, SHROOM1, TNNI1, ODF2L, RAB21, NIT1, MRPS22, SETD7, UBE2Q2, RDX, SGCB, ITGB4, TAP1, CCDC85B, PSPN,
LDHC, GPR75, SRR, GNG3, KASH5, CTSB, ELOF1, DGAT1, LRP3, VARS1, TMEM219, LUM, RBM38, PIP4P1, WDR89, PAPPA, SLC33A2, POLM, HOXC13, SMARCC1, KCTD5, LATS1, DDB2, RPL7A, MTPAP,
LRSAM1, CDC50A, ATL2, MCM5, ADGRG7, MAGI3, SEC31A, ANKRD33, CMTM3, TM9SF2, PRKAR1A, LIMS1, AHCYL1, REEP4, SLC15A5, TUBG2, WIPI2, TMT1B, ATOX1, CBX3, SLC9A6, MARVELD2, MYB, CTDSPL2, TEX30,
NAT9, NFX1, TMEM185A, EDN2, STAMBPL1, SNX8, SLC19A3, SLC44A2, SGCA, EPC1, SLC44A3, WNT10B, ALMS1, COL9A1, LAP3, CAV1, PNKP, TREX1, ANKRD13C, CHMP1A, PTCD2, CEACAM19, SERPIND1, CASKIN2, BMP6,
HMX1, ZFP1, TREX2, SSC5D, LSM2, ATP4B, PPP1R9B, ABAT, RPP21, DNAAF5, URB2, TTYH2, PDGFB, TTC9C, NTF4, PWWP2B, CPXM1, GPN3, TMPRSS5, ZDHHC6, DBP, FZD6, FLT3LG, DRG1, CSNK2B,
COL5A2, CNTNAP2, CISD2, SFRP2, MIEN1, AGPS, NCKIPSD, APOA1, ARF4, ZDHHC19, MICALL2, TRMT10A, GPR157, HLA-A, SYAP1, BRD3, TFB1M, DHRS11, FSCN3, BBS7, EIPR1, DDX51, ZFYVE1, YTHDF1, PTPN22,
SLC19A2, STRA8, SNRPA1, MANBAL, ARHGAP21, GDI2, GATA6, SSRP1, PIK3CG, FOXL1, SLC27A4, NALCN, GEM, CYGB, ZNF511, PFDN2, PUM3, AEN, DIS3, LYZL6, PCYT1B, ALKBH5, GPRASP3, PHLDA1, CYP2R1,
GPC2, CPSF3, ITGA1, CAVIN2, FGF9, BTN1A1, PRSS35, APLNR, ZNF362, IFT172, FAM199X, MSANTD3, NCCRP1, SPATA16, FZD8, CDC50B, MANEA, NDUFV2, TUFT1, SNAPIN, FLYWCH2, AKAP11, TAF1D, WDR46, CD151,
ARB2A, TMEM128, KGD4, MRFAP1, TRABD, GPX7, NEUROG3, TCHP, FSHB, TPRG1L, PBRM1, SHH, AKAP12, IGSF6, RPL14, CHAD, DDI2, EI24, SLC25A36, RASSF9, OCSTAMP, THRSP, CBX2, FASTK, ABCC5,
IDH3G, MIA2, HSPB2, ANAPC2, ANKRD65, SCAPER, PTER, EVA1A, PRRX2, REEP1, MCM8, MAPK12, UTS2B, SPATA19, FOXR1, RELB, MRPL12, C19orf53, RETREG3, UBE2G2, MTIF3, HTR7, EGFL6, CCT7, IZUMO3,
RHEBL1, NUTF2, ETHE1, PTOV1, SMO, TSC22D4, RHOA, DCAF12L2, SPACA4, ETNK1, CHPT1, GPR108, SLC22A8, UBE2N, CMTM5, TRIM68, SMIM14, VAC14, UNC119, TAPBP, HILPDA, AHSG, COQ5, KLK6, JUNB,
PILRB, DHX34, SLC7A6OS, AMDHD2, CMTM4, OTOP3, RWDD2B, C6orf136, ADCYAP1R1, EMC9, MOAP1, ESPL1, TULP1, SCOC, POPDC2, CCDC169-SOHLH2, CCM2, MC4R, PRRX1, MAP7D1, DNAAF9, PDZK1IP1, NUDCD3, CCL21, ADAT2,
TMEM25, CDS2, ZBTB24, FAM219B, GLOD4, SLC9A8, CBX8, SYT3, S100A5, RND3, PAK4, PIGF, TMC3, RBP4, FNBP4, SUPT6H, ATP5MJ, IL7, PLAAT5, MRPS5, NDUFV1, HEBP2, RBM4B, DLX2, MTMR3,
SLC7A5, CHRM2, BEST2, GINS4, MBP, TM7SF2, BLTP3A, DAPL1, ST8SIA1, TNNI3, HAUS2, CCDC34, SLC16A6, MAFG, MED18, NRG4, FANCE, EAF2, GSDME, ABCA7, RPS11, CETN2, NRCAM, TIRAP, IL12RB1,
LAMB2, HAX1, MOB3C, LAT2, RPS6KA6, NFKBIE, MTDH, EIF4E2, PTPN14, TREML1, SLC9A1, GMDS, ITIH5, QPCT, MFSD1, KMT2B, HMGXB3, ADORA3, PRELID3A, JUN, RPS24, WNT8B, NPEPL1, SYT15, SOX21,
A4GNT, RAB13, C19orf47, PSIP1, DTX3, GBA2, GPM6A, NFAT5, KRT81, ERBB2, TNFRSF14, SNURF, DDIT4L, SVIP, SLC16A5, GSDMD, LRRIQ3, DOK4, CYB5R1, GATA2, KCNC4, TRIM28, PCNX3, NACA, DPYSL2,
NSG1, TMEM33, AGPAT4, ANKRD11, PTDSS2, SNPH, VPS37C, RPTOR, RNF121, S100A10, SMIM1, TGIF2LX, THAP2, NUP43, RGS19, TGFB3, PPL, SLC38A1, AMBN, TATDN2, IRF9, SLC26A8, COPS7B, FLNC, STUB1,
NDUFA12, TBC1D31, EPB41L5, CENPQ, KPNA7, EIF4E, MECOM, ZFAND5, HIP1, FDPS, DET1, KCNA7, GGT6, RPS20, NXNL2, ZNF174, DIO1, RPL23, STKLD1, SIRT5, LEFTY1, UBASH3A, GPR84, MKNK2, PAQR7,
ATRIP, TNFRSF21, ADAM9, HOXC10, RPP14, MECP2, NR2C2AP, AMPH, KDM3B, SERINC4, SPATA9, PGD, OR4K1, SCFD1, YIPF7, GBX2, ADAM7, P2RX4, ZSWIM9, CRABP2, CAVIN1, GHITM, HCRTR1, KHK, SAMD3,
TCERG1L, PACS2, USP21, SRPRA, SMIM20, MAGED1, PAPOLA, TEX264, ANKRD10, NUDT9, KCNH2, C2orf76, IDNK, SOD1, ZNF770, MED8, PLSCR4, TTBK1, RCAN1, CCR4, CCNA1, WWP1, MARS1, RAPGEF1, ACYP2,
COX11, ISG15, MOCS2, EDN3, MS4A13, TINF2, SSBP1, FBXL9P, CFAP221, SGCD, ATR, FNDC11, C9orf72, SMIM24, B4GALT5, LAD1, TMCC3, ZFP30, PKIA, CYB5D2, SCGB1A1, PPM1D, LAMP3, TRIP4, FAM114A2,
LRCH4, CHPF2, MID1, SLC2A6, TIMM9, TMC1, ALDH1L2, NDUFB4, CFAP74, SLC38A11, ARL6IP6, DNAJC25, SERPINA12, RPS13, NAPRT, AHNAK2, DNAJC8, ARHGDIG, MYL6, RSPO2, IL6R, ADPRH, MAF1, BAZ2A, OSBPL7,
RPL37A, TEK, PHOX2A, FRMD4B, ZC3H11D, RASA1, OR1D2, SNX11, PROKR2, ACTBL2, BET1L, OR4C45, RTKN2, SMAD7, COL7A1, SH2B2, INTS9, GPT, FERMT3, AFAP1, LARP4B, TARS2, SLC11A2, CCNO, TUSC2,
CIDEC, MTHFD2, ZNF775, ALKBH3, PTP4A1, NFE2L2, ANKAR, C1QTNF2, MFN2, NLRP10, HNRNPAB, NUDCD2, SCAP, ICAM1, FARS2, ANKRD27, MRPL54, BCL9L, EEF1E1, TRRAP, MMP23B, MAPKAP1, PRAF2, BOLA3, ELMOD1,
CREB3L3, TMUB1, ZDHHC21, RFC3, NANOG, NR1H3, EMILIN2, PELI2, CALML4, STOX1, TMEM81, PHKG2, AKR1D1, SLC18A1, CARNS1, KIFC2, NCAPD2, SUPV3L1, NOC2L, TGM1, RGS6, METTL18, MYLK4, RMND5A, N4BP2,
C19orf25, TSPAN17, PMS1, SVIL, BTK, TMEM231, C1orf74, FBXO5, IL17A, F2RL3, PPP1R14B, GPR87, ZNF24, ASGR1, RAD54L, PARP16, METAP1D, HUWE1, FAM209B, ERF, HDLBP, MRPL33, ABCC10, CDC34, MAOA,
OR2C1, ACTR1A, MESP2, MED31, SOX15, THADA, TRAPPC1, KLF7, SSR2, IWS1, ZP3, PCBD2, ERH, SSBP2, RETREG1, GPHB5, ABTB2, ANKRD49, TRARG1, SLC38A7, PACS1, PHF6, AIF1L, RHOF, UQCRC1,
HES7, KANSL3, CASS4, WDR27, PGC, ADGRE1, BID, RNF151, RNF133, MSMO1, GHRH, ZNF623, DND1, NRAP, HK2, AK3, TBX15, TRIM36, DDX27, NMUR2, RIOK3, ZNF212, IL18RAP, CLDND2, AGAP1,
HOXC6, TPPP3, JADE1, RPAP1, STRIP1, TBC1D2, DUSP11, ZNG1A, ZBTB1, SQLE, EXOC6, SLC30A9, ISLR, MRPS35, VAMP3, RDH16, SAMHD1, DRC2, AP1M2, ENGASE, CRP, CLN8, EDEM1, ATP6V1F, SPATA21,
SYPL1, MYO1G, RPS6KL1, FZD1, MS4A7, OMA1, HEMK2, PANX1, REEP6, SNX17, VWC2L, LRBA, COMMD5, RPAP2, TYMS, TEX46, GNB5, PLA2G2D, LRRCC1, FDXR, TRIM33, B3GNT4, UGT3A1, RPS28, PYROXD1,
RALA, RASSF7, GPR137, WBP2NL, GPAT4, HYCC2, CUL4B, SPRR3, MRTFB, PLIN3, RPS2, PURG, BTBD3, SPMIP8, MOG, SMYD4, GNAO1, MBOAT1, OMG, CAMKMT, HIKESHI, ACSF3, ZZZ3, ZFTRAF1, IL16,
ZIK1, MCPH1, PPP1R27, DUSP28, DOCK5, HAND1, NHP2, KCTD4, MGAT4B, RARRES1, VPS50, ZNF519, PSMC6, BCL2L12, SH3TC1, B4GALNT3, ABCB8, ADGRF4, RAB39A, ASB11, DOCK11, ANO6, DBH, LRRC75B, SARNP,
ENDOD1, TSLIG3C, ZNF846, VSIG10L, APLF, ZNF729, MAB21L2, PPP2R3C, TEFM, CHD4, CCDC81, CHCHD2, ABLIM2, CCNB2, CD2BP2, NPAS4, YJU2B, ACE2, SEMA4A, ITGA6, AP1AR, HSF2, ZNF804A, UCP3, SLC12A8,
BFSP1, KMT2C, ABCD3, KIF18A, RAD51AP1, SUFU, ANKRD13D, PKHD1L1, GFY, SYTL5, C3orf62, HERC6, ZBTB18, POU2AF1, ELAPOR2, IL20RA, C2CD4A, SERTAD2, DPYSL4, DFFA, ZFYVE19, NAA15, SPATA31F1, CLDN6, PHRF1,
CETN3, RRM2B, CPEB2, ASTE1, TMEM174, TRIM42, ABCG2, OAZ2, TSLP, DNMT3A, TSTD1, FOXA3, FAM120B, TSC22D1, CCDC70, TMEM234, NIPSNAP2, VANGL2, THAP1, CPVL, AVPR2, SCNM1, METTL3, PSMD7, GPR18,
CPEB1, DGKK, ARHGAP10, SFTPD, UGT2B28, CEP250, CNTLN, TMC6, GOLGA4, GPX2, NAIF1, MAG, RIC8A, NOP9, CDV3, CCL4, PLCE1, TMEM80, DUSP2, PDILT, LIMK1, XPNPEP2, RAP2C, PFN3, EGFL7,
TUT1, ITGB3BP, HGS, FBXO46, TMTC2, CRYGS, PLCB2, PPP1R3A, CYTH1, VSX1, MIDEAS, SIRPB1, HSPBP1, KNSTRN, PSMC1, CUL3, DEGS1, IDUA, INPP5B, GNA14, LIPE, PRDX1, APBB1, PLA1A, CD4,
ALS2CL, ZNF48, LRRC20, TOPBP1, FZR1, POU3F4, RPP30, PIP5KL1, DCBLD1, LYPLA1, CNIH1, MAGEB16, IGBP1, PAQR9, RPS23, ARHGAP22, ADAM19, ELOC, MLC1, COG7, EIF5B, CYP24A1, PITHD1, MFSD6L, GFPT2,
ATP6V1G3, SRRT, ZDHHC13, FAM169A, PSMB1, CNRIP1, DIABLO, IL10RA, USP50, RNMT, FSIP2, FKBP9, IPO13, ARF5, TMEM9B, SLC10A5, VAT1L, VDR, MTAP, DAP3, FAM185A, RASSF2, DBNL, CCDC8, GYS1,
POU4F2, SLAMF9, FAM171A2, GNAQ, HMOX1, COXFA4, SCMH1, FBXO44, CXCL3, GMPR, ZBTB6, MRPS18B, MPG, RNF222, GSTZ1, NCBP1, ARHGEF37, SNED1, TAS1R1, UGT8, BCL2L15, PTGIR, EIF6, SCAND1, FRG1,
APOC2, NBEAL2, GLE1, LCN12, PGAP4, ITGAX, AMOTL1, ZNF691, THBS2, PLEKHA3, FIBP, SAMD4A, CRBN, TMEM252, DIPK1A, HELB, GRIPAP1, C8A, BPIFC, ACRBP, LNPEP, WDR70, PAICS, ACLY, LMO1,
GCNT1, GOLT1A, RTL8C, DOK1, UTP4, MCOLN1, ZNF280C, CHST4, CMTM8, ARHGAP35, TPGS1, KLC2, SLC35G1, IL17F, DSN1, QNG1, LOC390937, APOBEC4, NFATC2, TJP3, EHMT1, COPB2, GJD2, SPATA18, UBE3C,
LSS, CLCN6, HDGF, SMARCAL1, SAMD15, CARHSP1, IZUMO1, BCL2L1, GRPR, TMLHE, TPP1, RAD54B, SLC4A1, MCRS1, PLP2, SHISA4, NFIL3, PHC3, TULP4, HTT, DECR1, KCNA6, C10orf62, APOC4, C16orf54,
NLRP12, FABP6, MDFIC, KCTD2, GNPAT, BCLAF3, ACER1, STPG3, RRAGC, C5orf47, G0S2, GFAP, FBXL13, DCAF8, SERP1, FBRS, DHX57, AOX1, FSTL1, APOBEC2, ABCA3, CD96, BCL7B, TNNT2, BFAR,
GP9, PAXBP1, SHQ1, UIMC1, APOA4, HECTD2, IGF1, MAPK3, TPH2, RHOG, RPL6, THEM5, SOX10, TOP1MT, TRPM5, METTL14, CRAT, OR5I1, EDF1, EXOSC1, DRAXIN, CUL5, IQSEC1, AZIN1, SERPINB1,
GNAT1, RIGI, BCKDK, CLEC6A, POMT1, DACT2, DNAJA2, ATP6AP2, HEATR6, KCNIP1, CYB5R2, MORN3, FASTKD5, SBK3, BBS1, SPTLC1, IFT88, TRAF3, SLC22A2, PDK4, CDK16, LSP1, KCNH5, GPR37L1, CCT8L2,
P2RY2, DMRTA1, PPM1G, UBE4B, MAT1A, CDK2AP1, ZNF518A, FGF21, EFCAB11, GOLGA5, PHF12, CCP110, RAB44, RPL13A, ZAP70, CCL1, APPBP2, PPP2R1A, SELENOS, DUS1L, RNF217, KATNIP, N4BP2L1, MTRR, MSH2,
KIFC1, DKK4, HLCS, DAD1, MAP4K5, CSPG4, RCC1L, STX6, RSU1, FKBP3, WDR59, METTL15, WIPF1, FAM168B, UFSP2, FABP12, CNN3, TRPM7, JADE3, ZNF263, FA2H, SHE, PSKH1, DDRGK1, PCDH10,
GABRG1, OR51D1, PKP1, ATP5F1D, ARFGEF1, DNALI1, KRT76, ZBTB12, EXOSC3, MYO15A, VRK2, LRP2, TYR, RIC3, TRIM2, ERLIN2, CCDC102A, CFAP52, TNNT3, PLEKHS1, TMEM26, AJUBA, ALLC, PDK3, SERPINI1,
TPD52L3, UHRF2, SEC16B, PWP1, TMCO4, FASTKD1, COL4A1, NDUFB3, UBR1, KCNS3, PRPF40B, CDC20, SRGAP2, RPTN, OR56A4, PNKD, GLRA4, SPN, CDC42BPB, RPS6KB1, MCC, ANO2, CCL2, RBM22, CD164L2,
SMAD6, FGL2, DHCR7, LCMT1, SIT1, MSTO1, RPRD1B, VPS51, MYDGF, PI4K2B, DENND4A, ING1, LAMB3, KDM8, CCDC28B, SCARF2, DSCC1, CMTM2, UBE2D2, TMEM160, KCNMB1, ZDHHC4, SOX5, PABPC5, ANKMY1,
USP16, BAIAP2L1, RUBCNL, APOA5, SIGMAR1, SIN3B, RAP1GAP, SH3GLB2, EID1, ATOH1, H3C8, DOCK9, USP12, ADAT1, SLC25A22, SLAMF7, EXOG, WDR18, SLC5A7, PLEKHG4, CELA1, AUNIP, HMX3, NPFFR2, CD99L2,
EMCN, FRS3, ZNF3, MEP1A, CPLX4, RNF103, GLT1D1, MATN1, CFAP97, TRIM16, C17orf75, EDA2R, PAX9, HEBP1, B3GNT8, E2F4, USP27X, ANXA4, BSCL2, HEPACAM, GORASP2, MAFK, ZNF474, NLRC3, LLPH,
REX1BD, ILKAP, SMG8, CCDC125, ENSA, MAP3K13, VPS35L, SI, TRAM2, SPRY3, TNFSF18, GARS1, APBB3, MYBL1, MTF1, PLAAT3, RBPMS2, SPTLC3, NR4A2, SLC25A24, ZNF654, ZNF208, DPYSL3, METTL21A, KCNN3,
BMAL1, PSMG2, ARPC2, UNG, SCAMP2, PDE8A, BYSL, STK35, MAGEA11, PRIMPOL, GUCY2F, TPRA1, VPS16, ASAP2, GNG7, RFX1, EFCAB7, STYXL1, C4orf51, TAS2R60, TDRD3, VWA5B1, GLB1L, MMP9, IK,
HOXB9, POC1A, CLDN7, MLXIPL, GPR142, GK2, EIF2AK3, FASTKD4, NAF1, PLCH2, RTN3, ZNHIT2, MIXL1, CIDEB, KIF17, RNF115, F3, FKBP11, OR4M1, MYC, MCMDC2, APAF1, SLC4A2, NDE1, NFXL1,
SLC24A4, KMT2A, PDXK, LRRN4CL, TLR6, ACY3, RNF34, TREH, RABGAP1, MINAR1, DUSP4, OAS1, GALE, GCGR, HOMER3, NEURL1B, UPF1, WDR91
